Organism: Homo sapiens
Source: DisGeNET, curated associations
Class: Disease or Syndrome

Associated genes (4):
- TP53 (tumor protein p53): score 1.00; CLINGEN, CTD, GENOMICS_ENGLAND, UNIPROT; 22 papers
- CHEK2 (checkpoint kinase 2): score 0.70; CTD, ORPHANET; 3 papers
- MDM2 (MDM2 proto-oncogene): score 0.40; ORPHANET; 1 papers
- CDKN2A (cyclin dependent kinase inhibitor 2A): score 0.35; ORPHANET; 2 papers

Disease: Li-Fraumeni Syndrome
UMLS: C0085390
